microRNA set: pollination (GO:0009856)
Species: Arabidopsis thaliana
Database: miEAA, GO Annotations indirect mature

microRNAs (1):
ath-miR408-3p
